Runx3 (runt related transcription factor 3)
Mus musculus, DoRothEA

Confidence scale: A (highest, curated) to E (lowest, predicted from motifs or co-expression)

Confidence B, negative mode of regulation (3):
Cflar, Mmp9, Runx1

Confidence B, positive mode of regulation (8):
Casp8, Ciita, Cytip, Dock2, Fyn, Pax5, Tcf4, Tcf7
